Cell type: Naive type II alveolar pneumocyte, Alveolus
Species: Mus musculus
Database: CellMarker 2.0
Papers: Inflammatory Signals Induce AT2 Cell-Derived Damage-Associated Transient Progenitors that Mediate Alveolar Regeneration. Cell stem cell 2020 (PMID 32750316)
Tissue: Alveolus
Condition: normal

Marker genes (1):
- Abca3 (ATP-binding cassette, sub-family A member 3): experiment (PMID 32750316)
